GO term: protein-cysteine S-palmitoyltransferase activity
Species: Homo sapiens
Database: Gene Ontology annotations
Description: Catalysis of the transfer of a palmitoyl (systematic name, hexadecanoyl) group to a sulfur atom on the cysteine of a protein molecule, in the reaction hexadecanoyl-CoA + L-cysteinyl-[protein] = CoA + S-hexadecanoyl-L-cysteinyl-[protein].
Identifier: GO:0019706
Parent terms: is a palmitoyltransferase activity; is a protein-cysteine S-acyltransferase activity
Child terms with annotated genes: Ras palmitoyltransferase activity (1)
Aspect: molecular function
Evidence codes: EXP inferred from experiment; IBA biological aspect of ancestor; IC inferred by curator; IDA direct assay; IEA electronic annotation; IMP mutant phenotype; ISS sequence or structural similarity; TAS traceable author statement

Genes annotated directly (27):
- GLUL (glutamate-ammonia ligase): enables, IDA PMID:30158707; IEA
- HHAT (hedgehog acyltransferase): enables, IDA (has input SHH; part of positive regulation of smoothened signaling pathway) PMID:18534984; IDA (has input SHH; part of positive regulation of smoothened signaling pathway) PMID:31875564; IDA (has input SHH; part of positive regulation of smoothened signaling pathway) PMID:34112694; IDA (has input SHH; part of protein maturation; part of positive regulation of smoothened signaling pathway) PMID:34890564; 1 more
- YKT6 (YKT6 vesicular SNARE protein): enables, IDA PMID:15479160
- ZDHHC1 (zDHHC palmitoyltransferase 1): enables, IDA (has input NLRP3; part of positive regulation of NLRP3 inflammasome complex assembly) PMID:39173637; IEA; IBA
- ZDHHC11 (zDHHC palmitoyltransferase 11): enables, IEA; ISS; IBA
- ZDHHC11B (zDHHC palmitoyltransferase 11B (putative)): enables, IEA; ISS; IBA
- ZDHHC12 (zDHHC palmitoyltransferase 12): enables, IDA (part of gephyrin clustering involved in postsynaptic density assembly; has input GPHN; directly positively regulates protein-macromolecule adaptor activity) PMID:25025157; IDA (has input NLRP3) PMID:36586411; IEA; IBA
- ZDHHC13 (zDHHC palmitoyltransferase 13): enables, IEA; ISS; IBA
- ZDHHC14 (zDHHC palmitoyltransferase 14): enables, IC PMID:27481942; IEA; IBA
- ZDHHC15 (zDHHC palmitoyltransferase 15): enables, IDA PMID:18817523; IEA; IBA
- ZDHHC16 (zDHHC palmitoyltransferase 16): enables, EXP PMID:28826475; IEA
- ZDHHC17 (zDHHC palmitoyltransferase 17): enables, EXP PMID:15489887; IDA PMID:15603740; EXP PMID:24705354; IDA (has input CASP6) PMID:27911442; 3 more
- ZDHHC18 (zDHHC palmitoyltransferase 18): enables, EXP PMID:23034182; EXP PMID:27481942; IDA (has input CGAS; part of negative regulation of innate immune response) PMID:35438208; IEA; 1 more
- ZDHHC19 (zDHHC palmitoyltransferase 19): enables, IDA PMID:20074548; IDA (has input SQSTM1; part of positive regulation of aggrephagy) PMID:37802024; IEA; IBA
- ZDHHC2 (zDHHC palmitoyltransferase 2): enables, IDA PMID:23793055; IEA; IBA
- ZDHHC20 (zDHHC palmitoyltransferase 20): enables, IDA PMID:29326245; IMP PMID:33219126; IMP (part of host-mediated activation of viral process; occurs in endoplasmic reticulum membrane; has input UniProtKB:P0DTC2) PMID:34599882; IEA; 1 more
- ZDHHC21 (zDHHC palmitoyltransferase 21): enables, EXP PMID:16864653; TAS; IEA; ISS; 1 more
- ZDHHC22 (zDHHC palmitoyltransferase 22): enables, EXP PMID:22399288; IEA; IBA
- ZDHHC23 (zDHHC palmitoyltransferase 23): enables, EXP PMID:22399288; IEA; IBA
- ZDHHC24 (zDHHC palmitoyltransferase 24): enables, IEA; IBA
- ZDHHC3 (zDHHC palmitoyltransferase 3): enables, EXP PMID:21926431; EXP PMID:23034182; IDA (part of protein localization to plasma membrane; occurs in Golgi membrane; has input DRD2; directly positively regulates dopamine neurotransmitter receptor activity, coupled via Gi/Go) PMID:26535572; TAS (part of protein localization to membrane; has input LAMTOR1; directly positively regulates protein-membrane adaptor activity) PMID:35893977; 4 more
- ZDHHC4 (zDHHC palmitoyltransferase 4): enables, IDA (part of protein localization to plasma membrane; occurs in Golgi membrane; has input DRD2; directly positively regulates dopamine neurotransmitter receptor activity, coupled via Gi/Go) PMID:26535572; EXP PMID:35606353; EXP PMID:38016475; IEA; 1 more
- ZDHHC5 (zDHHC palmitoyltransferase 5): enables, IDA PMID:29185452; EXP PMID:31402609; IDA (part of protein localization to plasma membrane; occurs in plasma membrane; has input NOD1; directly positively regulates pattern recognition receptor activity) PMID:31649195; IDA (part of protein localization to plasma membrane; occurs in plasma membrane; has input NOD2; directly positively regulates pattern recognition receptor activity) PMID:31649195; 5 more
- ZDHHC6 (zDHHC palmitoyltransferase 6): enables, IEA; IBA
- ZDHHC7 (zDHHC palmitoyltransferase 7): enables, IDA (part of steroid hormone receptor signaling pathway; part of protein localization to plasma membrane; has input ESR1) PMID:22031296; IMP (part of androgen receptor signaling pathway; part of protein localization to plasma membrane; has input AR; directly positively regulates nuclear receptor activity) PMID:22031296; IMP (part of progesterone receptor signaling pathway; part of protein localization to plasma membrane; has input PGR; directly positively regulates nuclear receptor activity) PMID:22031296; IMP PMID:25301068; 5 more
- ZDHHC8 (zDHHC palmitoyltransferase 8): enables, IC PMID:19556522; IDA (part of protein localization to plasma membrane; occurs in Golgi membrane; has input DRD2; directly positively regulates dopamine neurotransmitter receptor activity, coupled via Gi/Go) PMID:26535572; EXP PMID:34599882; TAS; 1 more
- ZDHHC9 (zDHHC palmitoyltransferase 9): enables, EXP PMID:16000296; IMP (part of host-mediated activation of viral process; occurs in endoplasmic reticulum-Golgi intermediate compartment membrane; has input UniProtKB:P0DTC2; directly positively regulates structural constituent of virion) PMID:34599882; IDA (has input CGAS) PMID:37802025; IDA (has input GSDMD; part of positive regulation of pyroptotic inflammatory response) PMID:38530158; 4 more
